Organism: Homo sapiens
Source: miEAA, GO Annotations indirect mature

microRNAs (72):
hsa-let-7b-5p, hsa-miR-100-5p, hsa-miR-101-3p, hsa-miR-103a-3p, hsa-miR-107, hsa-miR-128-3p, hsa-miR-1302, hsa-miR-1303, hsa-miR-144-3p, hsa-miR-155-3p, hsa-miR-155-5p, hsa-miR-16-5p, hsa-miR-181a-5p, hsa-miR-182-3p, hsa-miR-182-5p, hsa-miR-190a-3p, hsa-miR-193b-5p, hsa-miR-197-3p, hsa-miR-19a-3p, hsa-miR-19b-3p, hsa-miR-203a-3p, hsa-miR-2052, hsa-miR-223-3p, hsa-miR-223-5p, hsa-miR-24-3p,
hsa-miR-25-3p, hsa-miR-26b-5p, hsa-miR-27a-3p, hsa-miR-27b-3p, hsa-miR-296-3p, hsa-miR-3122, hsa-miR-3187-3p, hsa-miR-3192-5p, hsa-miR-32-5p, hsa-miR-335-5p, hsa-miR-3529-3p, hsa-miR-363-3p, hsa-miR-367-3p, hsa-miR-379-3p, hsa-miR-380-3p, hsa-miR-384, hsa-miR-3913-5p, hsa-miR-411-3p, hsa-miR-4252, hsa-miR-4298, hsa-miR-4328, hsa-miR-4425, hsa-miR-4435, hsa-miR-4495, hsa-miR-4639-5p,
hsa-miR-4698, hsa-miR-4701-5p, hsa-miR-4755-3p, hsa-miR-483-5p, hsa-miR-5011-5p, hsa-miR-503-5p, hsa-miR-510-3p, hsa-miR-548ag, hsa-miR-548ai, hsa-miR-548ba, hsa-miR-548s, hsa-miR-5694, hsa-miR-570-5p, hsa-miR-579-3p, hsa-miR-588, hsa-miR-590-3p, hsa-miR-656-3p, hsa-miR-664b-3p, hsa-miR-6823-5p, hsa-miR-770-5p, hsa-miR-92a-1-5p, hsa-miR-92a-3p

microRNA set: Parkin-FBXW7-Cul1 ubiquitin ligase complex (GO:1990452)
